Organism: Homo sapiens
Source: Human Phenotype Ontology gene annotations

Genes with this phenotype in their diseases (1):
- HBB (hemoglobin subunit beta): dominant beta-thalassemia (OMIM:603902, 1/1)

Further genes annotated to more specific terms (11):
- ABCB7 (ATP binding cassette subfamily B member 7)
- CASK (calcium/calmodulin dependent serine protein kinase)
- FADD (Fas associated via death domain)
- G6PD (glucose-6-phosphate dehydrogenase)
- GPX1 (glutathione peroxidase 1)
- HBA1 (hemoglobin subunit alpha 1)
- HBA2 (hemoglobin subunit alpha 2)
- HMOX1 (heme oxygenase 1)
- PUS1 (pseudouridine synthase 1)
- RPSA (ribosomal protein SA)
- STIM1 (stromal interaction molecule 1)

Phenotype: Erythrocyte inclusion bodies
Nuclear or cytoplasmic aggregates of substances in red blood cells.
Identifier: HP:0020080
Parent terms: is a Abnormal erythrocyte morphology
Child terms with annotated genes: Pappenheimer bodies (2); Heinz bodies (6); Howell-Jolly bodies (5)
